GO term: hypoglossal nucleus development
Species: Canis lupus familiaris
Database: Gene Ontology annotations
Description: The process whose specific outcome is the progression of the hypoglossal nucleus over time, from its formation to the mature structure.
Identifier: GO:0021743
Parent terms: is a neural nucleus development; part of medulla oblongata development
Aspect: biological process
Evidence codes: IEA electronic annotation

Genes annotated directly (1):
- ATF2 (activating transcription factor 2): involved in, IEA
